Gene list: Neutral lipid storage disease with myopathy
Species: Homo sapiens
Database: Enrichr library Rare Diseases AutoRIF ARCHS4 Predictions
Set type: genes associated with a disease
Resource: https://amp.pharm.mssm.edu/geneshot/

Genes (200):
ABCD1, ABTB2, ACAA1, ACACB, ACADS, ACADVL, ACO1, ACO2, ACOT2, ACP2, ACSL1, ACSS2, ADH1B, ADIPOQ, ADORA2A, AGPAT2, AIFM2, ALDH2, AMPD3, ANXA11, AOC3, AQP7, ASAH1, BCL3, BLVRB,
C14orf180, C1QA, C1QC, CAST, CCDC69, CCR5, CCRL2, CD163, CD40, CD68, CEBPA, CEBPB, CFD, CHMP4B, CIDEA, CIDEC, COQ8A, CRAT, CREG1, CSRNP1, CTSA, CTSB, CTSD, CTSZ, CXCL3,
DCAF6, DGAT2, DHX58, DPP7, EHD1, EMILIN2, EPHX1, ESRRA, FABP4, FCGRT, FHL1, FLVCR2, FOLR2, FOSL2, FP325317.1, FTH1, FTL, G0S2, GAA, GADD45B, GM2A, GPAM, GPD1, GPD1L, GPIHBP1,
GPR84, GPT, GPX4, GRINA, GRN, GSN, HADHB, HEXB, HSDL2, IER3, IFNGR2, IL10, IL1RN, IL27, INSIG1, IRAK2, ITGA7, KCNIP2, KCNQ1, KLF9, LACTB, LAMP1, LDHD, LEP, LGALS12,
LGALS9, LGMN, LILRB4, LILRB5, LIPE, LPL, MAFK, MAN2B1, MAOA, MAP2K3, MAPKAPK2, ME1, METRNL, MFN2, MGAT1, MGLL, MMP19, MOB3C, MSC, NFKB1, NFKB2, NFKBIE, NINJ1, NIPAL4, NPL,
NPR1, NR1H2, NR1H3, NUCB1, OASL, OGDH, OGFR, OPTN, OSGIN1, PC, PCOLCE2, PDE4DIP, PFKFB3, PGM1, PILRA, PIM3, PLAUR, PLEKHM2, PLIN1, PLIN4, PPIF, PRKCD, PSAP, PSTPIP2, PTGS2,
RAB20, RAB7B, RASL11A, RELB, RETSAT, RHOQ, RILP, RNF19B, RXRA, SBNO2, SELENOP, SEMA3G, SIGLEC1, SLAMF7, SLC15A3, SLC43A2, SLC43A3, SLC49A3, SLC66A2, SOCS3, SOD2, SPHK1, SPSB1, SQOR, SQSTM1,
SRC, ST3GAL1, STAT5A, STBD1, STK40, STOM, STX11, THRSP, TICAM1, TMBIM1, TMEM127, TMT1A, TNF, TNFAIP2, TNFRSF1B, TNIP1, TNS1, TNS2, TOM1, TPCN1, TRAF1, TRARG1, TRIP10, WI2-1896O14.1, ZC3H12A
